S100A4 (Homo sapiens): relations recorded in MSigDB transcription factor motif sets

S100A4 has its expression controlled by MAZ; MEF2A; SPZ1; STAT5A; TBP; ZIC1.